Transcription factor: THRB (thyroid hormone receptor beta)
Organism: Homo sapiens
Source: TFLink, small- and large-scale evidence

Targets (2314):
CCDC174, ILRUN, CORO1C, AURKA, NPDC1, NREP, DENND2D, NEK8, AMN, LRRC23, ZBTB21, ADAM17, ZNF624, PCSK1N, TMPRSS6, AK6, CST5, IFITM2, PALM3, CDC14B, MAPK13, RHBG, ZBTB38, SLC25A6, PELI1,
FOXJ3, KMT5A, AIFM2, MCF2L, AMBRA1, MLKL, ETNPPL, ITIH2, PACS2, ZNF589, C11orf24, TMEM169, NKAIN1, ZNF773, FN1, MAML1, CKAP5, PIGQ, SRARP, USP43, AURKAIP1, GTPBP4, MKLN1, IFT46, ASB1,
SHFL, UVSSA, CCNL1, SLC22A4, BMPR1A, OXSM, FGD4, CCDC150, HDAC5, PPP5C, PDS5A, XBP1, ALDH3B1, CNNM2, ZNF473, RNF103, MARCHF4, ASGR1, INTS14, MOGS, VPS45, ABCG8, SMARCAD1, ITIH3, ZNF594,
TAF4, UTS2B, CDC27, SULT2A1, TRIQK, DIAPH1, RRP8, CSRP1, TREX1, GTF3C3, SLC11A2, PUM1, PDXK, HSD17B6, PEG3, UGGT2, PECR, CCAR1, ANKRD9, ADGRG3, C2orf72, BHLHA15, NCOA4, DENND10, NCBP3,
NEDD1, DRAM2, NUB1, SPIN1, SERPINB1, C5AR1, PEX3, PPP1R3C, RNF115, CSAD, TMC6, HNRNPU, B3GALT6, UROS, TLE6, SLC39A3, COPA, USE1, NDUFA8, KAT5, EEF1D, CALR3, MAFB, PTP4A2, KDM7A,
RALGAPA2, EAPP, PLEKHG6, ARMH1, CHCT1, LARGE2, OTUD6B, FAH, UBB, TLE2, TMA16, POLR1G, WFIKKN1, ROCK2, SYS1-DBNDD2, ASPHD1, CYC1, DMGDH, NDUFS7, ANKRD11, FOXN3, ARSF, TMEM82, KCTD21, XRRA1,
LGR5, NFE2L2, APOH, SLC46A1, TPGS1, KIAA0753, OTUD7B, YIPF2, EP400P1, PNISR, ARMC1, PROSER2, CDK12, PAOX, GFUS, TCOF1, PRDM15, TRIM29, ARL6IP4, NDUFAF5, CBFA2T2, TOR1AIP2, UBC, ZNF775, DPP7,
LDLR, LDLRAD4, WDR55, PEX14, SLC2A4RG, UBA52, CDS2, RNF10, GTF2H2C, TRIM69, ZSWIM9, TMEM51, VPS29, PTK2, SCOC, NPPB, FAXDC2, GEMIN4, RNF111, PPP1CC, ARL2BP, NUDT1, SACK1D, RIMOC1, AFF4,
TM9SF4, ZNF101, FAM13A, STK33, ESPN, RMDN1, GPRC5C, KLRG1, NR1D2, RNF123, PRRC1, TBCEL, PCNA, WNT2B, FITM2, ZFPM1, C1GALT1, UBE2D3, ZNF791, MEGF8, PURA, ENO3, HADHB, INO80C, KLF6,
SP140L, RMI2, SEC31A, SHF, TRMT61B, UGT2B4, LRRC59, STRIP2, COPS8, TIE1, ZNF625, NUDT7, ASCC2, EMC1, ABCB9, PCK2, ZNF839, UBP1, SEC31B, TFEB, GLB1L, PGAP2, ORM1, STAB1, LCK,
CCL16, ATXN2, BRI3, GATD3, TMEM41A, PLXNB1, POR, PARG, GAS2L1, C1RL, RAMP1, TANGO6, CDC42EP4, B3GNT8, ELOC, FAM43B, ZNF843, HDAC4, SH2B1, PLXDC1, CTCF, ELP6, CEACAM1, CNTNAP1, AKAP1,
BHLHE40, KATNA1, C4BPB, C19orf73, MFAP3L, EXT2, ZFAND2A, AIDA, HNRNPUL1, MCM2, PAPLN, SERPINE1, GSAP, EML3, SCAP, RARA, KBTBD7, TMEM129, CDHR4, HTR5A, WWP2, SERPINA1, GZF1, NEK5, TOMM20L,
SP5, CDH23, DDC, NR2F1, NRL, AFG3L2, MBOAT7, MEA1, COPS3, KRT8, GOLIM4, VAV2, LCN15, CCN2, PRDM10, PRR3, TMEM184A, FBXO15, SLC35D2, NHLRC1, LINS1, TMPRSS9, FAM168B, NEDD4L, TACO1,
CDKN2AIP, METTL9, ACAA1, PPARA, BTBD18, SLC39A4, ANGEL2, ARB2A, RNF4, GABRE, RPS11, R3HCC1L, SCGN, LTBP3, FBXL12, COL1A1, ARL4D, BMF, DNAI1, AFG1L, PDLIM1, NGRN, BCAS3, CALR, TET2,
ZC3H4, FAM135B, ZNF45, CTDP1, G6PC1, FYN, PLOD3, UHRF2, KCTD14, ALKBH7, IKBKG, CYP27A1, GTF3C1, A2M, CBY3, TP53I3, EFNB1, HTR1A, TATDN3, SLC25A15, CRISPLD2, DOT1L, STK16, HDLBP, RFX4,
COQ5, OTUD4, ABHD8, ARSD, PAM16, ZKSCAN2, ZBTB18, MED26, GAMT, UAP1, LIN52, TSPAN4, SMIM20, DHCR24, ACP2, SEPTIN9, ZNF354A, PLIN2, MTARC1, TMEM98, ACYP2, RPS8, GFI1, RAB1B, ART5,
ENO1, VEZF1, CRIPAK, DENND4B, GNS, RNF6, ORM2, EDEM1, KAT6B, AMT, PRDX1, FBXL18, LHFPL4, NOP16, RTKN, ATG5, PIGO, TPM4, FZD5, SEMA6A, MIS18BP1, KATNBL1, FLT3LG, CTSA, CIROP,
HNMT, TMEM14B, ALDH1A2, ANTXR1, AGO2, JADE1, PTPRK, TARS1, MICU3, ZNF451, FUT5, DDX39B, CCR10, ANXA9, GCNT3, TTK, SEMA4C, HES1, ZDHHC18, NF2, OCEL1, CARHSP1, EXOC6, COX4I1, F13B,
RNF208, SLC33A1, KHK, TSG101, PLCD3, DCLRE1B, ZNF385A, DUSP16, SETDB2, LDLRAP1, GTF2H4, HPN, NPHS1, USP38, GPR35, OSGIN1, USP35, SOX18, SCO2, UQCRH, CTRB1, ASXL2, DUS1L, GRAMD1A, HGFAC,
C6orf62, NDUFA11, ETFA, ACYP1, TMEM255A, RPS17, SCRN2, LMBR1, KLF11, DYNLT1, TFR2, SLC24A1, HDAC2, CYP2E1, HINT2, NFRKB, PDE6D, IQCE, GREB1, ELANE, ZNF573, SFXN5, MYADM, BAG6, SAT2,
CHD2, CARD19, CA2, INO80, ATP5MC1, C6orf136, ESF1, SLC35A2, ATXN1L, TOR4A, EEF1AKMT2, GLTPD2, ARHGAP26, MFF, ICAM1, CPEB2, RNF126, MAN2A2, GNA13, ANGPTL8, PCCA, PKP4, EXOC4, MAPK8IP2, ZNF672,
MNT, HOOK2, SAT1, POC1B-GALNT4, MTG2, TRPT1, KLF16, NIBAN2, IPO4, MED15, NOL9, SLTM, HECTD1, CCL15-CCL14, ZNF296, FKSG59, B3GNT2, MBOAT4, IBTK, EMC7, MSH5, HIVEP3, MLXIPL, TBC1D5, IKZF4,
PLCB1, GTPBP3, CYP1A1, KIF11, PKM, MAGOH, ZKSCAN3, CHD3, REXO4, EPO, RAB11FIP3, HOXA6, TRIP10, PLAT, VSIG10, LTO1, CARNMT1, TNFRSF19, CGGBP1, HNRNPL, DHX33, RPS6KB2, MYLK3, EOLA1, NCMAP,
PHLDB2, MYEOV, C15orf61, ARHGEF1, SRF, OXA1L, ACSM2A, PWWP2B, MEMO1, CSNK1D, TGDS, VAMP3, RIOK2, SCG5, AKR1C4, TMEM101, CMTM3, TRNP1, BOLA3, ZNG1E, PTP4A3, PCGF1, AUTS2, TMEM86A, AGXT,
ARID1A, FHL3, AHSG, PSMD1, ZIM2, ECSIT, PDSS1, NAT8, NSDHL, SLC25A13, APOC4, CALM1, SSTR5, FKBP5, USP32, SH3BP1, DAGLB, CREB3, KIF9, PWP1, TRIM74, TGFA, RREB1, RXRB, B4GALT4,
SAMD4A, JARID2, IQGAP2, ARF3, ADK, CLUL1, RALBP1, MAK, MTHFD2, CDCA7, PSMD11, TRIM67, AGAP3, ZMIZ2, MXRA7, RBM15B, WWC2, TMEM45A, HSD17B2, TBCCD1, ASB7, SEZ6L2, VRK2, TRAPPC10, ENOSF1,
CFLAR, P4HB, SGPL1, MBL2, LRRC61, FOXN2, ATP6V1A, EPOR, SIAH2, TLCD1, RNF166, HUS1, RAP1GDS1, DGAT2, SPCS1, ZNF16, PEBP1, RNF113A, UBE2G1, HEG1, SIX1, FBXO30, CTNS, C9, KCTD11,
EIF6, NEURL3, TIGD6, EIF3B, RIDA, NSA2, HMGA1, DNAJB2, CEP89, HTT, ZNHIT1, BRPF3, TIMM21, RCAN1, RCL1, VSIG2, DNAJC17, RBBP5, ZFAND6, KIAA1217, WASHC2A, ST3GAL1, CNIH1, KLHL18, VRK3,
DNAJB11, USP30, FASTKD4, LCAT, SLC25A42, TLCD2, HS3ST2, ZCCHC7, VARS1, SMAD3, NFKBIZ, M6PR, SEC23A, HEY2, SCYL1, PKD1L1, MBTPS1, SHISA5, NODAL, AGMAT, NEU4, PPFIA3, TMEM259, NRSN2, TAS1R1,
AMBP, GNPAT, LRIG2, ZNF181, FAAH, POM121, TTC38, ERICH1, TSLIG3B, PALM2AKAP2, TUFT1, MATN1, NFKBIA, TGFBI, TIMM13, RNF130, ZNF394, SYPL1, CZIB, TRIM46, THOC5, SULT1A2, PSMC3IP, ACTB, ABCC6,
ACTR1A, MKRN1, SYS1, COASY, ZFP64, EXOC3L4, TJAP1, IDE, RRBP1, TRA2A, MTFR2, TRIM44, TXNRD3, MTOR, ZNF625-ZNF20, ZNF846, GCLC, SNRNP27, AKTIP, FBXO31, POLA1, UBE3D, HIGD2A, CRIP1, SPG7,
CIITA, ABCC2, BATF2, LYST, HSH2D, METAP1D, ZNG1C, FAM107B, GSN, IRS1, ALAS1, TFF1, POLR3C, GPR3, PTBP1, NKPD1, SCLY, IGLV6-57, TDG, YBX2, JUP, SPON2, ATOSA, COG2, CYGB,
C3, SHANK2, MKNK1, TACC3, FBXO7, SYT7, TRAK1, DNLZ, GATD3B, TOB2, ABCG5, CCNJ, ANKDD1B, CEMIP2, GTF3C2, EGLN2, PDZK1IP1, MX2, GMNN, BRICD5, REX1BD, ZSWIM1, TINAGL1, MCPH1, NEK2,
CACNA1D, FAM177A1, SMARCD2, PFKFB4, SUV39H2, ERCC5, LIMS2, RMND5A, SUPT4H1, DBP, DCAF7, ARF6, PREB, PARP14, MCAT, PROX2, H2BC5, LAMC3, SCTR, ADGRG6, NAA50, TATDN1, ETV6, IL6R, MRPL28,
R3HDM1, C1S, CSTF1, RBAK, ZNF596, BCL3, SLC51B, OGFOD2, ACTL6A, SOX5, LGR6, DNM2, PRKAB2, ETV4, CLDN7, ZNF23, GPR158, PRIM1, MORC2, EBF4, SMC3, FCF1, TMEM41B, RCAN3, VMP1,
TSEN34, RPS6KB1, SCN4A, EMC9, MAG, TXNIP, MTHFS, ESRP2, RUNDC3A, ZFAND5, TBC1D16, SLC41A3, SMC6, KRTAP3-1, SS18, PAFAH1B3, EXTL3, NDE1, CDK13, SIKE1, PRRG2, MRPS18A, CLK3, RBPJ, SF3A2,
EIF5A, PICALM, AEBP2, RNF207, LYZ, AP1AR, FAM169A, CCT5, CDK5RAP1, TTC39C, MAP1LC3B, PLEKHM1, GNE, ZNF385B, WDFY2, COPZ2, GHRL, MRPL30, NUFIP2, TRPV3, TIGD5, GSTO1, PXT1, TRA2B, AP4B1,
NOC3L, ECI1, PHAF1, FBN3, NLRC4, SLIRP, HACD3, TRIB3, ATP6V0E2, TMEM86B, PLGRKT, CTDSP1, TMEM242, MRPS23, SERPINB9, VIPR1, KIFC3, RNFT1, SUN2, RAB31, EFCAB13, PTPRS, RAB5IF, RPS15, CYB561,
USP7, NR1I3, ACTR3C, RBM19, MYO15B, ZNF491, TIMP2, CCDC125, HR, TRMT2A, EML2, ZC3H12D, SRXN1, ESRRA, CCDC6, EME2, PRR4, CCNQ, SDCBP2, ALDH3A2, SENP7, RHBDF2, FRY, CAB39L, SRCIN1,
ELOVL1, TRIM50, ZCWPW2, SARS2, ZSCAN32, SLC25A29, RPL37, FSAF1, ACSM3, EPG5, PRSS27, EIF2D, ZNF3, KIF2A, MAN2C1, HADHA, SLC13A3, FUT6, UNC80, SLC17A2, KDM1A, MLST8, ZNF280D, ARHGEF16, DNAJA2,
CHD1L, DENND2C, C12orf57, HYAL2, BCS1L, PTPMT1, TNFAIP2, SYT8, MRPS31, TIMM23B, CYP4V2, ZMYM4, PGC, PICK1, MSRB1, BARHL1, GK, PLOD2, ACACA, POTEF, PIK3R1, CHN1, COQ8A, CCDC74B, PI4K2B,
OSGIN2, CNST, ZXDB, EPS8L2, SLC4A3, TMEM11, XRN1, SSC4D, MAPKAPK5, COG1, ANKRD13D, PDGFRB, PDP2, BBC3, ZNF572, USP3, PIM1, TIGD1, TPRN, WIPI1, NELFCD, SLC38A6, WEE1, CASTOR3P, CYP51A1,
SLC25A10, ZNF697, WDR12, TXNRD1, OGDHL, FLYWCH2, NOTO, SLC9A5, SPA17, SORBS3, ZSWIM4, HP1BP3, ARHGEF2, AGK, FDXR, ZC3H12A, TIMM50, PNPLA8, FANCA, MOGAT3, C2orf92, PRSS23, LYNX1, TMEM268, DNAJC11,
CLPX, BRWD1, CALM3, NGLY1, ISM2, NAGA, RNF121, PI4K2A, FCHO1, GTPBP8, LAYN, COX14, TOP2B, STAT1, BMERB1, PRKRIP1, TMEM179B, IRF9, TAFA4, TMEM39A, MPRIP, GNAI2, SYCE3, RIPOR1, MFSD11,
PARL, UTP15, NOL12, DHRS11, NR6A1, WDR20, LIN54, BLOC1S1, SOCS1, DGKZ, NTAN1, POC1A, CA5A, NHLRC4, SH2D6, ASPSCR1, STAT3, SLC25A25, SLC39A13, NGEF, GPSM3, EIF3A, SEC13, ARTN, TXNDC15,
ANKRD40, PYGM, TBCD, RCOR3, SERPINB6, PRPF19, SERPINA11, TKFC, PDGFC, PIERCE1, BICDL1, DUSP6, SMYD5, TSPAN7, HAAO, C1R, DNAJB5, MED23, DDHD1, GLUD1, HSCB, HIBCH, ARSB, TNS1, REV1,
TOB1, ALDH5A1, STX18, SYMPK, PRMT1, AKAP19, CETN2, ACADM, RAB17, ADCY9, ADNP, RAE1, SLC16A6, SLC26A10P, CENPA, YTHDF2, CHCHD2, FBXL9P, TIGD2, TMEM208, RRAS, ZDHHC12, EIF1AD, SORT1, ISLR2,
ZNF69, EEF2, BCAM, ZNF337, BCL6, FLOT1, CAPG, PTGES3L, FBXL19, BPHL, ZNF740, LAMTOR1, RASSF6, KAT6A, SIRT1, HEBP2, SLCO2B1, CEP164, GPR108, PARP3, MSH6, DPY19L1, CNPY4, TUBB3, MYO7A,
NEK6, RPLP2, VGF, KCTD20, ALG8, CCDC71, ZBTB20, NLE1, EIF1, FASTKD1, CKS2, CXXC5, SPSB2, MRPL46, PLA2G6, HDAC11, BSDC1, HSD17B14, RPL30, ZNF669, ZGPAT, COL16A1, STXBP1, TCEA2, PDZK1,
SAA4, HIPK1, SMG8, KCTD2, NOLC1, CD14, XXYLT1, CLPP, SERGEF, BBS12, IL13RA1, PSMA2, SLC25A4, ENTPD6, MRPL4, DDB1, PTDSS2, NDUFS4, CYP4F12, GPT, AK7, RPUSD2, TM2D1, EEPD1, LUC7L,
KLF10, MALSU1, HBS1L, RRP7A, MRPS34, KDM6B, NAALAD2, RAD9A, EVL, OSBPL9, FHIP2B, POU2AF1, S100A16, CYRIB, CENPB, ST20, TEX10, SPATA20, CCDC74A, GLRA1, ZNF484, PTAFR, GCFC2, HGD, RPS5,
PRR5, SNUPN, ZRANB2, RBAK-RBAKDN, CELSR1, PSMB1, PKP2, MMD, NBPF12, E2F1, DEAF1, TRPM4, PCBD2, KNG1, STARD10, SOD2, RBFOX2, NOP53, LPCAT3, XPO7, MFSD1, QRICH2, DOCK6, PRPF18, SH3GL1,
SPATA13, PLXND1, CUEDC1, SALL2, FA2H, ARPC3, PWWP3A, TRBV14, LFNG, NKD1, ZC2HC1C, GGT7, CLNS1A, ASXL1, UNKL, PDSS2, RPH3AL, PRAP1, PUM3, PROZ, SLC1A5, PMPCB, IPO5, CFAP36, AMOTL2,
SRSF9, PIM3, ATP1B1, CEL, MRPL34, ACOT7, ZKSCAN5, TP53INP2, COL7A1, SLC25A23, SETD1B, DNAH1, DECR2, TSLIG2, C4orf36, DAPK2, TOR1AIP1, FXYD6, MXD1, MAP1S, GSK3B, NT5E, TMEM64, TMBIM6, ZNF706,
KRAS, NXPH3, SERF2, PUS1, PPIB, ZSCAN31, FBXL6, TMED2, SLC25A35, ADCY10, AHSA2P, HLA-DMA, CIROZ, CUL3, CTSB, SIGIRR, RPL24, CYP2S1, FOXA2, MBTPS2, RPL3, SPHK1, ABCA4, PHF1, TEF,
SLC38A2, DDX59, RBM28, MEST, HAMP, PROSER3, RB1CC1, CCNG1, P4HA2, KANSL3, EIF4G1, CBLL1, COQ8B, RPRD1B, FCGRT, GNPDA2, CELF1, POLDIP3, SORL1, RFX1, EEFSEC, MCAM, MTF2, GPR160, ENG,
MLLT3, RNASET2, SH3YL1, ITGB2, RBM5, MAP3K9, GAA, DLG5, HHATL, VWC2L, PNPLA7, MAPK8, ZBTB4, SLC22A10, PANO1, CDKN2A, NANOS3, SLC16A5, ZNF709, AGPS, ELF2, ZNF250, TFRC, PPP1R13L, FTL,
ELAVL1, S100A2, MTERF4, COMT, MST1, APMAP, SIAE, CUX1, ADGRA3, POGK, COPS7A, OBSL1, RPS6KA5, ATPSCKMT, MAPK11, IKZF2, NRAS, ENTPD8, RAB8A, WDHD1, EPB41L4B, CYTH1, SPIRE2, AAAS, PCBP2,
UIMC1, GASK1B, UMPS, ARFGAP1, DISC1, EPHA2, IMPA1, SKIDA1, GLS2, SCFD1, ITGB5, NR2F6, GATAD2B, PHKB, BZW1, SMIM15, JMY, SELENOP, DQX1, PCNX4, DNTTIP2, NPRL2, KAZALD1, GNG7, RBM17,
DLC1, NKAIN4, CMTM8, CYB561D2, NSMF, TEX2, SCUBE1, CHMP3, FKBP2, CNOT6L, TTC27, ELOVL3, NAALADL1, AZGP1, MRM2, UBL5, HDGFL2, EVI5, ALKBH1, ACTR3, ST6GALNAC6, MITD1, TBCK, HACE1, AP4E1,
NFATC3, YES1, SRP72, CCNI, EFR3A, TBC1D8, USP42, NELFB, KHDC4, PATJ, UPF3A, RSAD1, DST, EDC4, PCBP1, SLC25A47, DPH1, PIP5K1B, MPHOSPH9, CHST8, TRIP4, ABR, PDHX, SLC27A5, CCDC69,
ZNF606, POLN, SPAG4, GEN1, ZNF148, PPP1R37, SOCS2, HSD17B8, SERPINC1, SQSTM1, ZFYVE1, CFL2, ZBTB33, ATP13A4, CGRRF1, UVRAG, RHEX, PPARGC1A, P2RX6, ALOX15, NDUFAF6, GLT8D1, TRAPPC14, RAD52, ECH1,
AKT2, PRKCZ, PFN1, OLFM1, POP1, TTC7A, MAP3K8, DTL, FABP1, GCNT2, TRIM41, ACSL3, LHFPL5, ACKR2, SMIM29, PRICKLE3, ASH2L, ZNF853, TMEM181, SH3D19, COPS4, CDK5RAP2, CTNNB1, VDAC1, CARD10,
MPND, HROB, NAT10, SMIM13, FBLN2, LAMTOR5, VPS25, H2BC3, EEA1, TIMMDC1, CNBD2, TSKU, GSK3A, MBNL1, DNMT3A, GRM1, SLC12A4, DCAF11, NCAPH, WDR35, NANP, AKR1A1, TIA1, CEP78, SEC63,
RMND1, LZTS2, KCNG3, RUBCN, TTC39B, SIX4, RUBCNL, GPAM, ABHD2, INPP5K, GPCPD1, ARSG, ZNRF3, BCOR, PGBD5, VMAC, ABCD2, NXN, FBXW7, NPC1, MFSD8, CEP170B, MRPL12, LEO1, PER3,
GMPS, MAFA, TPMT, FGA, HP, ZNF644, CYCS, CCL15, CKS1B, GSR, MPC1, NOMO3, INHA, DCK, NDUFB9, PIGT, BCKDK, GGA1, RPRD1A, SMAD7, IPO8, TCIRG1, TCTA, VARS2, TRAPPC6B,
ZDHHC11, ZNF587B, NAE1, MORN5, AQP7, DEPP1, NBEAL1, PSMC4, APOA5, ING2, ZNF165, CD276, KCNB1, QTRT1, KIAA1586, EFL1, SPOCK2, EXOC2, CCDC149, TPH2, SLC38A5, ANKS3, IL18R1, KCTD6, SPNS2,
AARSD1, ABT1, ZCCHC4, TJP3, APOB, GSE1, SRSF2, UBE2K, ALDH9A1, SLC22A12, RAB26, SLC25A45, APOC2, PPARD, PCK1, STMN3, ITFG1, PCTP, KIF21A, HPCAL1, GUSB, AVL9, MTG1, CABLES2, ENPP3,
TSC2, LRGUK, HSPA1B, TMEM167A, LIG1, ANXA7, NDUFS3, SLC71A3P, ASAH1, ZNF500, MYO18A, BROX, THAP5, MAP2K7, SLC22A11, TAF15, CYB5R4, DONSON, ARRDC4, KRTCAP2, DUSP9, ZNF780A, MMP15, MSI2, KPTN,
SLC43A1, ZBTB34, LYPLAL1, SLC35C1, SMARCAL1, PPM1N, CAPN10, CLPTM1L, UNC13A, ZMPSTE24, TYSND1, DNAAF8, AGPAT3, ADAT2, LRRC15, MIDN, HSPA8, MRPS2, SECTM1, LONRF3, FLNA, GPX2, TK1, GNL1, PDE5A,
COX18, DSC2, HMCN2, ETHE1, EDEM3, SLC29A1, TRIM47, STAT5B, MBD6, LRRC41, PDCD5, LSM5, YIF1B, IL6, ABCC3, LHX9, TPM1, SPRED2, COX16, EHMT2, RAD9B, CCL20, LRRC8E, PPP6R3, ZFP30,
PTEN, CHEK2, MAD1L1, TASOR2, COL9A2, PDPR, FAAP24, TCF12, ZFYVE26, HMOX1, PPP1R26, ZNF490, SYN3, CRYGC, MRPL38, NDRG4, ZNF821, RPL5, PPP2R1B, IL32, GRB7, BCL2L13, AMPD2, CHD1, PAFAH2,
SLC43A2, IPO13, FLAD1, GSDMD, ATAD1, SH3PXD2A, TECPR1, TMEM8B, SLC52A2, ZNF12, ACACB, GPATCH8, FGFR4, POLR2A, IL6ST, CALM2, PLG, BAIAP2, APOBEC3G, SPNS1, TMEM9B, MVP, METTL23, APOA1, TBX6,
USF2, FHAD1, SPOP, LRRC28, SHBG, ANKRD6, PDE8A, RAP1GAP, MFN2, SPAG8, PCLAF, SREBF1, RPL27A, ABCA2, RND2, PRR7, ATP6V0D1, RHOF, ZNF174, FST, WNK4, AP1B1, ERBB3, WASHC2C, ZNF519,
MDM2, ZBTB17, SRCAP, ARHGAP23, GATAD1, NCLN, ARHGAP11B, CLDN14, ADRM1, ZNF564, SIAH1, BCCIP, MRPL57, HRCT1, ACSS2, HMGN1, FCGR2A, DEF6, RPS7, TXNDC17, HDHD3, DYNLL1, ANKRA2, ERRFI1, SDC1,
TRABD2A, ADGRB3, RIN1, TESK1, FOXQ1, MYDGF, CYTH4, CENPH, AKAP11, MPPE1, MT1F, COPS7B, PRKACA, TMBIM1, TET1, RIPK3, APPL1, APOA2, QKI, RHOBTB3, NR1D1, MRPL17, ALPK2, MGST2, ZNF629,
CLDND2, SIVA1, INPP5D, ZFYVE19, ATR, ARFRP1, TRNAU1AP, AREL1, NUDT22, CNOT12, TTLL4, SLC9A1, LIME1, FYTTD1, HMBS, ISL2, GRM2, CYP3A43, AFF1, EPC1, RHOB, RGS3, CDIP1, RBM15, ALDOC,
ZDHHC8, APOC1, ARL1, PGBD4, CGA, ZNF142, HSPA9, EIF4G3, MC1R, CMTR1, PAQR7, ISOC2, PACSIN2, TAF9, INHBE, ROGDI, BDH1, SLC12A1, VPS72, CEP41, FNDC3A, ABHD14B, STAT6, MRPL40, ILK,
CHCHD1, ADCY7, CARINH, SLC38A8, TEDC1, SHLD1, SDF4, ORMDL3, BTBD10, RBBP6, ATP5MC3, ABHD18, PPP2CB, COQ10A, HNRNPAB, RUNDC1, ST7L, PLEC, SRP14, CMC2, WSB2, POC1B, MIA2, NUTF2, NBR1,
KLHDC3, RSRP1, SLC15A4, RNF43, SCAPER, TF, ADAM11, BCAR1, TTC33, ARRB1, CTNNBIP1, RPS6, THRB, SNAI3, LRP4, TMEM120B, DDT, SHH, CDC42EP2, TBC1D4, IMMT, RANBP1, ORAI1, PIPOX, BRD2,
P3H2, ZNF529, TAFA5, NDRG2, SPMIP10, TBP, KIAA0319L, MOGAT1, HIBADH, FAM161B, ZNF217, EIF4EBP3, FPR1, VPS36, OPA1, ACBD4, DMXL2, PALM, UGT2B10, HECTD4, SERPINF1, TJP2, HSF4, RAP2C, TAGLN2,
ACE2, MTHFD1L, TRIM4, ACOX2, ZBTB12, NAPA, RCC2, AZI2, SLC45A4, DOK1, F2, NDEL1, SGK1, C3orf38, RNF144B, NANS, IST1, AP1M2, DDIT4, PRH1, CFAP20, TTC21B, GCSH, RFFL, C6orf47,
EIF2B3, SLC25A37, PTGR2, TXN, C2orf42, IER2, PTMS, DYNLT3, CASP10, TBC1D17, TUBGCP3, DCPH1, SPCS2, EFNA1, S1PR4, MLF2, TBC1D19, ATAD2, NINJ2, GCH1, C1QTNF1, SLC35D1, NOSIP, ERGIC1, CASTOR1,
FBLIM1, AGT, U2SURP, LETM2, MYORG, ATP5PD, RHOA, ESPNL, CCDC9B, IRF2BPL, EHD2, NR0B2, AJUBA, DOC2A, CFB, ATOSB, ITFG2, AJM1, PDK4, ZNF84, PAQR4, GLMP, CHI3L2, GFI1B, SLC5A10,
PNPLA4, EXOSC3, SFXN4, SMARCA5, TDRD3, SLC49A3, SMIM14, ACY1, VSTM2A, SLC39A7, OSBPL6, PPP1R8, ZC3H7A, SF3B2, E2F6, SKA3, CRKL, ENDOG, TMCO6, PPM1A, RBM27, NEURL2, PIDD1, KBTBD4, HPD,
ST3GAL6, CCSER2, ADAMTSL2, PSME1, CPT1A, TPRA1, TEKT1, NUDT3, DMAP1, WAC, RAD51, ZSCAN10, CORO7-PAM16, SEC14L1, VGLL4, SLC34A3, MRPS12, UQCC6, APOM, GFM2, STARD4, KCNK12, ZFP36L1, IFITM3, NAA20,
MIXL1, DNAJB9, GPN3, AKT1S1, SLC17A9, SCNN1A, PRXL2A, SLCO4A1, GPER1, CEBPB, NUDC, SLC25A36, HIP1, POM121C, RBMX2, PIK3IP1, RAD17, KDM1B, SKIL, CHN2, SRSF4, MAFK, RTN4, TMEM219, DAB2,
WDR31, MSMP, ATP8B3, TRMU, COX8A, REPS1, PPP6R1, GLIS2, CPLX2, RPL31, HPF1, IFRD1, SCN4B, E2F3, CYP19A1, SRRM3, KLHL5, CCDC88A, NQO2, ARHGAP33, APOBEC3F, RANBP3, SEPTIN8, CCDC186, TAOK1,
GABPA, PLCXD1, PHF12, DHRS12, GRHPR, PGD, IER3, PTGDS, HSPA1A, MRPL39, AIMP1, ITPR2, MED24, TPCN1, KMT5C, ITGA7, TIMM29, ADD1, BDH2, PHKA2, CLIC1, BUD13, SERTAD2, CCZ1B, MINDY2,
CEPT1, AP2S1, INTS5, HIRA, CFDP1, MAP2K2, PITHD1, ATG4A, TRIB1, FRMD1, ZSCAN29, COBLL1, ACSM2B, PCSK1, ARIH2, FXR2, H1-4, TAS2R14, VSIG10L, CORO7, GOLGA1, SUPT5H, UGT2A3, EIF4E2, TACC1,
RTKN2, SNX27, ZNF414, RUVBL1, ZNF615, TBC1D13, ALLC, SLC16A3, DDX1, KLK13, BANF1, TMEM135, ACSL4, GDF15, PDE4C, CLDND1, WDR41, DRC10, MASP1, OSBP2, RAC3, SERPINF2, SCAND1, ANKRD31, CTXN2,
DNAJB1, DDIT3, TCIM, DTX3, ACSL6, EXOSC6, POMT2, ARHGAP24, MARK2, CIRBP, ARID2, ATP5PF, MICU1, SUB1, SLC3A2, IL1R1, TTC23L, CASC3, CHID1, PDZD7, MIX23, MARF1, PFKFB1, SNX29, MAPK6,
CTNNA1, STK40, HRG, PKD2, CHSY3, RASSF4, SAFB2, FSD1, MRAS, ADSS1, MRPL44, IRF2BP2, SMG6, GM2A
